GO term: glucose-6-phosphatase activity
Species: Arabidopsis thaliana
Database: Gene Ontology annotations
Description: Catalysis of the reaction: D-glucopyranose 6-phosphate + H2O = D-glucose + phosphate. D-glucopyranose is also known as D-glucose 6-phosphate.
Identifier: GO:0004346
Parent terms: is a sugar-terminal-phosphatase activity
Aspect: molecular function
Evidence codes: IEA electronic annotation

Genes annotated directly (1):
- AT2G38740 (Haloacid dehalogenase-like hydrolase (HAD) superfamily protein): enables, IEA
